Organism: Homo sapiens
Source: Harmonizome dataset Pathway Commons Protein-Protein Interactions
Set type: interacting protein
Association: protein-protein associations from low-throughput or high-throughput protein-protein interaction data
Measurement: association by data aggregation

Genes (948):
ABI1, ABLIM1, ABR, ACAD11, ACAP2, ACSF2, ACTB, ACTN1, ACTN3, ACTR3, ADGRV1, ADRM1, AFDN, AGAP3, AGK, AIMP2, AKAP9, AKT1S1, AMPD2, ANAPC5, ANAPC7, ANKFY1, ANXA6, ANXA9, AP1S1,
AP2A1, AP2A2, AP2B1, AP2M1, AP3B1, AP3D1, AP3M1, AP3S1, APC, APPL2, ARAF, ARAP3, ARCN1, ARF6, ARFGEF1, ARFGEF2, ARFRP1, ARHGAP1, ARHGAP17, ARHGAP18, ARHGAP8, ARHGEF1, ARHGEF10L, ARHGEF17, ARHGEF2,
ARHGEF26, ARL15, ARL2, ARL5A, ARL6IP1, ARL8B, ARPC2, ASB2, ASB3, ATG2A, ATG3, ATP6V0C, ATP6V1A, ATP6V1B2, ATP6V1C2, ATP6V1D, ATP6V1E1, ATP6V1H, ATR, AXIN1, AXIN2, BACH1, BAD, BAIAP2, BANF1,
BBS9, BCAP31, BCAR1, BICD1, BIN1, BLOC1S1, BLOC1S2, BLOC1S4, BLTP3B, BNIP1, BRAF, BRD8, C11orf58, C1QBP, CAB39, CALM1, CALR, CAMKK1, CAMSAP2, CAMSAP3, CASK, CBL, CCAR1, CCDC106, CCDC6,
CCDC77, CCNB1, CCNB2, CCNT1, CDC14A, CDC16, CDC23, CDC25C, CDC42, CDC42BPB, CDC42BPG, CDC42EP1, CDC42SE2, CDC5L, CDIPT, CDK1, CDK11A, CDK16, CDK17, CDK18, CDK5, CELF1, CELF2, CEP170, CEP170B,
CEP250, CEP85L, CERT1, CGN, CHEK1, CHM, CHMP6, CHP1, CIB1, CISD2, CKAP5, CLASP1, CLCF1, CLCN7, CLIP1, CLIP2, CLN5, CLPB, CLTA, CNN1, COG3, COG4, COG5, COPB1, COPB2,
COPE, COPG2, COPZ1, CPLX1, CPSF6, CPT1A, CROCC, CRTC1, CRTC2, CRTC3, CSNK1A1, CSNK1D, CSNK1E, CSNK2A1, CSNK2A2, CTNNA1, CTNNB1, CTSA, CTTN, CUX1, CWC15, CWC27, CYFIP2, CYLD, DCAF7,
DCTN2, DDX39A, DDX3X, DDX41, DDX50, DDX6, DENND1A, DENND4A, DENND4C, DGKQ, DIAPH1, DIAPH3, DLGAP4, DMTN, DNM1L, DNTTIP1, DOCK1, DOCK11, DOCK5, DOP1B, DTNA, DTNBP1, DUSP3, DYNC1I2, DYNC1LI1,
DYNC1LI2, DYNLL1, DYNLL2, DYNLRB1, ECSIT, EDC3, EDC4, EEF1A2, EGFR, EHD1, EHD4, EIF4E2, EIF4G2, ELAVL1, ELMO3, ENKD1, EPB41L2, EPB41L3, EPB41L5, EPHB2, ERBB3, ERBIN, ERGIC1, ERGIC2, ERI2,
ERLIN2, ESPL1, ESR1, ESR2, EVI5, EXO1, EXOC1, EXOC2, EXOC3, EXOC4, EXOC5, EXOC6, EXOC7, EXOC8, EXPH5, FAM110B, FAM120A, FAM53C, FERMT1, FEZ1, FEZ2, FGD3, FGD4, FIG4, FIP1L1,
FLG, FLII, FLNB, FLNC, FMR1, FNBP1L, FOXO3, FRAT1, FRAT2, FRG1, FTSJ3, FUCA1, FYTTD1, GADD45GIP1, GALC, GAPVD1, GARRE1, GBA1, GBF1, GDI2, GFAP, GIGYF1, GIGYF2, GIPC1, GM2A,
GNA11, GNAQ, GNB3, GNL2, GNL3, GOLGA3, GOLGA4, GOLGA7, GOLIM4, GOLPH3, GOLPH3L, GOLT1B, GOPC, GOSR1, GOSR2, GPRASP1, GPRC5A, GRB2, GRIA4, GRIP1, GRTP1, GSK3B, GSKIP, GSN, GSPT1,
GTF3C1, GTF3C4, GTF3C5, GTPBP1, GTPBP4, H1-2, H1-4, HAUS1, HAUS3, HAX1, HCFC1, HCFC2, HDAC4, HDAC5, HDAC7, HEATR4, HERC1, HGS, HIP1, HIP1R, HIRA, HLA-B, HLTF, HMMR, HNRNPF,
HNRNPH1, HNRNPUL1, HOOK1, HOOK2, HP1BP3, HR, HSD17B4, HSP90AA1, HSPA1B, HSPA6, HSPA8, HSPB1, HTATSF1, HTT, ILK, IQCB1, IQGAP3, IRF9, IRS2, IRS4, IST1, ITPK1, JAK1, KATNAL2, KHDRBS1,
KIAA0930, KIAA1671, KIF11, KIF13B, KIF1B, KIF1C, KIF23, KIF5B, KLC1, KLC2, KLC3, KLC4, KLHL40, KNTC1, KRI1, KSR1, LAD1, LAGE3, LAMP1, LAMP2, LAMTOR3, LANCL1, LARP1, LARS1, LAS1L,
LEMD3, LIMA1, LIN7C, LMO7, LONP1, LRBA, LRRC1, LRRC59, LRRFIP2, LSG1, LSR, LUZP1, LXN, LYAR, LYN, MAD2L1, MAGOH, MAP1S, MAP2, MAP2K1, MAP2K2, MAP2K3, MAP2K4, MAP3K2, MAPK1,
MAPK13, MAPK14, MAPK3, MAPK8, MAPKAPK2, MAPRE1, MAPRE2, MARK1, MARK2, MARK3, MAST2, MAST3, MATR3, MCM2, MED1, MED12, MED13, MED14, MED16, MED17, MED23, MED24, MED27, MED4, MIDEAS,
MOB1B, MON2, MOSPD2, MPG, MRPL44, MRPL45, MRPS15, MRPS2, MRPS21, MRPS22, MRPS27, MRPS31, MRPS5, MRPS9, MSH6, MTA2, MTMR12, MTOR, MTREX, MVB12A, MVP, MYBBP1A, MYH2, MYH9, MYL6,
MYLK2, MYO1C, MYO3B, MYO6, MYOF, NAAA, NADK, NAGLU, NAPA, NAPG, NARF, NAT10, NAV1, NBPF8, NCAPG, NCBP1, NCKAP1, NCKIPSD, NCOA3, NCSTN, NEDD1, NEK6, NEK9, NELFA, NELFB,
NEU1, NF1, NF2, NIBAN2, NKIRAS2, NOL8, NOP56, NRAS, NRF1, NRIP1, NSF, NUDC, NUP205, NUP93, OGT, OSBP, OSBPL11, OSBPL3, OSBPL8, OTUD4, OXSR1, PABPC1L, PABPC3, PABPC5, PACSIN2,
PAK4, PAN2, PARD3, PARP8, PBRM1, PCM1, PCMTD2, PCTP, PCYOX1, PDCD4, PDCD7, PDS5A, PDS5B, PDZD11, PDZD8, PELP1, PES1, PFKFB2, PGAM5, PHF5A, PHLDA2, PHLDA3, PHLDB2, PHLPP1, PI4KB,
PICK1, PIK3C2A, PIK3R1, PIK3R4, PIMREG, PITPNA, PITPNM1, PKP2, PKP3, PLA2G4A, PLEC, PLEK2, PLEKHA1, PLEKHA5, PLEKHA7, PLEKHF2, PLIN3, PMF1, PMPCA, PPFIA1, PPFIBP1, PPIH, PPM1B, PPM1H, PPP1CA,
PPP1R2, PPP2R1B, PPP2R2A, PPP2R5D, PPT1, PRDX3, PRDX4, PREPL, PRKAA1, PRKAB1, PRKAG1, PRKAR2A, PRKCI, PRKDC, PRKRA, PROSER2, PRPF3, PRPF31, PRPH, PRRC2C, PRUNE1, PSAP, PSEN1, PSMD1, PTBP1,
PTBP2, PTBP3, PTCD3, PTK2, PTK2B, PTP4A1, PTPN1, PTPN13, PTPN14, PTPN6, PTPN9, PUF60, PUM1, PYGM, R3HDM1, R3HDM2, RAB11FIP1, RAB11FIP2, RAB13, RAB18, RAB1A, RAB1B, RAB20, RAB21, RAB25,
RAB2A, RAB35, RAB3GAP2, RAB43, RAB5A, RAB5B, RAB7A, RAB8A, RAB9A, RABEP1, RABL2A, RAC1, RACK1, RAD21, RAF1, RALA, RALB, RALGPS2, RALY, RANBP1, RANBP2, RANGAP1, RAP1A, RAP1GDS1, RAP2B,
RAPGEF6, RASAL2, RASSF8, RB1, RB1CC1, RBM10, RBM14, RBM25, RBM4, RBM43, RBM47, RBMS1, RBMXL2, RBX1, REEP1, REEP4, REPS1, RHEB, RHOA, RHOF, RHOG, RHOT1, RHOT2, RIC8A, RICTOR,
RIN1, RINT1, RMDN3, RMND1, RNPC3, ROCK1, RPF2, RPL13AP3, RPL17, RPL18A, RPL23, RPL23A, RPL29, RPL32, RPL36, RPL36AL, RPL3L, RPL7, RPL7A, RPLP0, RPS11, RPS13, RPS16, RPS18, RPS24,
RPS25, RPS26, RPS27L, RPS3, RPS4X, RPS4Y1, RPS6, RPS6KA1, RPS6KA3, RPS6KA4, RPS6KA5, RPS7, RPS9, RRAS, RRAS2, RRBP1, RRP12, RRP36, RSU1, RTCB, RTKN, RUFY1, SACK1B, SACK1D, SACK1H,
SACM1L, SACS, SAMD4A, SAMD4B, SCAMP1, SCAMP2, SCAMP3, SCAMP4, SCARB2, SCFD2, SCN1A, SCN3A, SCYL1, SDF4, SEC22B, SEC31A, SEC61A1, SEC61B, SEC61G, SEL1L, SELENBP1, SEPTIN10, SEPTIN11, SEPTIN2, SEPTIN7,
SEPTIN8, SEPTIN9, SERBP1, SETX, SF3A1, SF3B1, SF3B2, SF3B3, SFT2D2, SGK3, SH2D3A, SH3BP1, SH3GL2, SH3GLB1, SH3GLB2, SH3PXD2A, SH3RF1, SH3RF3, SHD, SHKBP1, SHROOM2, SHROOM3, SIGMAR1, SIN3A, SIPA1L2,
SIPA1L3, SKP1, SLC25A6, SLC30A9, SLC7A6, SMAD2, SMAD4, SMARCA5, SMARCC2, SMC1A, SMC3, SMC4, SMN2, SMTN, SMURF1, SMYD2, SNAP23, SNAP29, SNAPIN, SND1, SNF8, SNRNP48, SNTB2, SNX1, SNX12,
SNX13, SNX14, SNX15, SNX17, SNX2, SNX27, SNX3, SNX4, SNX5, SNX6, SNX7, SNX8, SNX9, SORBS1, SORBS2, SPC25, SPRR1B, SRGAP2, SRRM1, SRSF2, SRSF5, SSR1, STAG2, STAM, STARD7,
STAT1, STAT3, STAT5A, STAT5B, STAT6, STEAP3, STIP1, STK3, STK38, STK39, STOML2, STX12, STX17, STX18, STX3, STX4, STX5, STX7, STXBP2, STXBP3, SUGP2, SUPT16H, SYK, SYNGAP1, SYNJ2BP,
TAF15, TAGLN2, TANC2, TAOK1, TAOK3, TAP1, TAP2, TARDBP, TBC1D1, TBC1D10B, TBC1D15, TBC1D17, TBC1D22A, TBC1D22B, TBC1D4, TBC1D5, TBC1D9B, TCF20, TCOF1, TELO2, TENT4A, TEX10, TEX15, TGFBRAP1, THOC6,
TIAM1, TJP2, TLN1, TM9SF1, TMED1, TMEM33, TMTC2, TNFAIP8, TNK1, TOGARAM1, TP53BP1, TP53BP2, TPD52L1, TRAPPC3, TRAPPC4, TRAPPC5, TRIM21, TRIM24, TRIM28, TRIM32, TRIM33, TRIP11, TSC1, TSC2, TSG101,
TTC19, TTC28, TTI1, TUBGCP2, TXLNA, UBC, UNC45A, UNC93B1, UPF1, URGCP, USE1, USO1, USP54, USP8, USP9X, UTP18, UTRN, VAC14, VAMP3, VAMP8, VAPA, VAPB, VASP, VIM, VIPAS39,
VPS11, VPS16, VPS18, VPS25, VPS26A, VPS28, VPS29, VPS33A, VPS33B, VPS35, VPS36, VPS37B, VPS39, VPS45, VPS51, VPS52, VRK1, VTA1, WASH2P, WASHC4, WASHC5, WDFY1, WDFY3, WDR18, WDR62,
WLS, WNK1, XIRP1, XPC, XPO4, XPO7, XPOT, XRCC5, XRCC6, YIF1A, YKT6, YWHAB, YWHAE, YWHAG, YWHAH, YWHAQ, YWHAZ, ZCCHC8, ZFP36L2, ZFPL1, ZMAT5, ZW10, ZWILCH

Gene set: CLASP2
cytoplasmic linker associated protein 2.  (NCBI Entrez Gene Database, 23122)
Link: http://www.ncbi.nlm.nih.gov/gene/23122
